malate transmembrane transporter activity (GO:0015140)
Homo sapiens, miEAA, GO Annotations indirect mature

microRNAs (35):
- hsa-miR-3922-3p
- hsa-miR-4510
- hsa-miR-1-3p
- hsa-miR-6129
- hsa-miR-3190-5p
- hsa-miR-5582-3p
- hsa-miR-765
- hsa-miR-4739
- hsa-miR-3176
- hsa-miR-548ae-3p
- hsa-miR-6127
- hsa-miR-15a-5p
- hsa-miR-139-3p
- hsa-miR-193b-3p
- hsa-miR-6856-5p
- hsa-miR-6758-5p
- hsa-miR-4784
- hsa-miR-3150b-3p
- hsa-miR-6133
- hsa-miR-6873-5p
- hsa-miR-484
- hsa-miR-133a-3p
- hsa-miR-548j-3p
- hsa-miR-548ah-3p
- hsa-miR-7106-5p
- hsa-miR-222-3p
- hsa-miR-548x-3p
- hsa-miR-548aq-3p
- hsa-miR-548aj-3p
- hsa-miR-6130
- hsa-miR-4726-3p
- hsa-miR-548am-3p
- hsa-miR-1321
- hsa-miR-4756-5p
- hsa-miR-4743-5p
